TGIF1 (TGFB induced factor homeobox 1)
Homo sapiens, GTRD 20.06

Method: at least one ChIP-seq meta-cluster of the factor in the promoter, -1000 to +100 bp from the transcription start site

Bound genes (1):
ENC1
